Organism: Homo sapiens
Source: SynGO

Annotated genes (35):
- P2RY1 (purinergic receptor P2Y1): PMID 16000618 (intacttissue, wffluo, wb, generic, radioisotope, antagonist, antibody)
- SNAP29 (synaptosome associated protein 29): PMID 11707603 (intacttissue, wffluo, wb, generic, antibody)
- FBXL20 (F-box and leucine rich repeat protein 20): PMID 17803915 (cultneuron, patchclamp, knockout)
- TPRG1L (tumor protein p63 regulated 1 like): PMID 26212709 (intacttissue, patchclamp, rnai)
- NCS1 (neuronal calcium sensor 1): PMID 12947410 (cultneuron, patchclamp, overexpression)
- DVL1 (dishevelled segment polarity protein 1): PMID 26400647 (intacttissue, cultneuron, em, patchclamp, ip, knockout, overexpression)
- HTR1D (5-hydroxytryptamine receptor 1D): PMID 8522955 (intacttissue, generic, none, antagonist)
- SYP (synaptophysin): PMID 10595519 (intacttissue, patchclamp, knockout)
- P2RX2 (purinergic receptor P2X 2): PMID 16000618 (intacttissue, wffluo, optical, wb, generic, antagonist, antibody)
- PRKCG (protein kinase C gamma): PMID 24794094 (intacttissue, generic, patchclamp, knockout)
- CACNA1E (calcium voltage-gated channel subunit alpha1 E): PMID 19193890 (intacttissue, patchclamp, antagonist)
- HTR1B (5-hydroxytryptamine receptor 1B): PMID 17067296 (intacttissue, patchclamp, antagonist)
- DTNBP1 (dystrobrevin binding protein 1): PMID 18504299 (intacttissue, nonneuron, patchclamp, generic, knockout)
- KCNH1 (potassium voltage-gated channel subfamily H member 1): PMID 25556795 (intacttissue, nonneuron, patchclamp, optical, knockout, overexpression)
- P2RY2 (purinergic receptor P2Y2): PMID 16000618 (intacttissue, wffluo, wb, generic, radioisotope, antagonist, antibody)
- VPS18 (VPS18 core subunit of CORVET and HOPS complexes): PMID 17027648 (cultneuron, nonneuron, patchclamp, elisa, overexpression, antibody)
- STXBP5 (syntaxin binding protein 5): PMID 18936251 (intacttissue, patchclamp, knockout)
- STXBP5L (syntaxin binding protein 5L): PMID 24744148 (intacttissue, generic, elisa, knockout, overexpression); PMID 24744148 (intacttissue, patchclamp, knockout)
- SV2C (synaptic vesicle glycoprotein 2C): PMID 28246328 (intacttissue, generic, knockout)
- FBXO45 (F-box protein 45): PMID 19996097 (cultneuron, patchclamp, rnai, overexpression)
- NPY1R (neuropeptide Y receptor Y1): PMID 16026936 (intacttissue, generic, radioisotope, antagonist)
- GIT1 (GIT ArfGAP 1): PMID 26637799 (intacttissue, generic, knockout)
- CACNB4 (calcium voltage-gated channel auxiliary subunit beta 4): PMID 10322048 (intacttissue, patchclamp, field, generic, knockout)
- PRKCA (protein kinase C alpha): PMID 21658591 (intacttissue, patchclamp, knockout)
- P2RX1 (purinergic receptor P2X 1): PMID 16000618 (intacttissue, wffluo, wb, generic, radioisotope, antagonist, antibody)
- GIT2 (GIT ArfGAP 2): PMID 26637799 (intacttissue, generic, knockout)
- CASK (calcium/calmodulin dependent serine protein kinase): PMID 17287346 (intacttissue, cultneuron, patchclamp, knockout)
- PPFIA2 (PPFI scaffold protein A2): PMID 23751498 (cultneuron, wffluo, patchclamp, rnai)
- PRKCB (protein kinase C beta): PMID 21658591 (intacttissue, patchclamp, knockout)
- NPY (neuropeptide Y): PMID 16026936 (intacttissue, generic, radioisotope, antagonist)
- SV2B (synaptic vesicle glycoprotein 2B): PMID 20620874 (cultneuron, patchclamp, optical, knockout)
- SNAPIN (SNAP associated protein): PMID 19217378 (cultneuron, patchclamp, knockout)
- P2RY4 (pyrimidinergic receptor P2Y4): PMID 16000618 (intacttissue, wffluo, wb, generic, radioisotope, antagonist, antibody)
- WNT7A (Wnt family member 7A): PMID 26400647 (intacttissue, cultneuron, em, patchclamp, ip, knockout, overexpression, antagonist)
- CSPG5 (chondroitin sulfate proteoglycan 5): PMID 15848802 (intacttissue, generic, knockout)

Synaptic term: regulation of synaptic vesicle exocytosis
GO term: GO:2000300
